CNBD1 (Homo sapiens): relations recorded in MSigDB transcription factor motif sets

CNBD1 has its expression controlled by LHX3; ONECUT1; POU3F2.